Kinase: Brk/PTK6
Species: Homo sapiens
Database: PTMsigDB
Category: kinase substrate sites curated by PhosphoSitePlus

Substrates and sites (9):
- AKT1 (AKT serine/threonine kinase 1): Y326; Y315
- ARAP1 (ArfGAP with RhoGAP domain, ankyrin repeat and PH domain 1): Y231
- ARHGAP5 (Rho GTPase activating protein 5): Y1109
- BCAR1 (BCAR1 scaffold protein, Cas family member): Y165; Y664
- CTNNB1 (catenin beta 1): Y142; Y331; Y64; Y333
- PTK6 (protein tyrosine kinase 6): Y447; Y342
- PXN (paxillin): Y118; Y31
- STAP2 (signal transducing adaptor family member 2): Y250
- STAT5B (signal transducer and activator of transcription 5B): Y699
